Relations of Homo sapiens SLC38A7 in MSigDB transcription factor motif sets, through Pathway Commons

SLC38A7 has its expression controlled by ARNT; LEF1; MYC; SREBF1.